PMC10248509-Data Sheet 6.CSV--GSE58294 DE-genes AND GSE66724 DE-Genes AND GSE22255 DE-Genes NOT Autophagy NR4A2
Homo sapiens, Enrichr library Rummagene transcription factors

Study: PMC10248509, GSE58294, GSE66724, GSE22255
Set type: gene sets mined from supplementary tables of open-access papers
Resource: https://rummagene.com/

Genes (156):
ABCC3, AGPAT3, AMFR, ARID5B, ARIH1, ARMH1, ASPH, ASXL3, ATP2B2, BRCC3, CACNA1E, CBR1, CD33, CDK19, CDON, CDS2, CEBPZOS, CELF4, CHURC1, CNTNAP4, CPM, CSTF2T, CTAGE1, CTAGE15, CTAGE4,
CTAGE6, CTAGE8, CTAGE9, CTBP2, CYP3A43, CYP3A5, DCUN1D1, DLD, DNAH2, DNAH3, DOCK5, DYNLT2, EDIL3, EFCAB6, EGR1, EPG5, EPHB1, EPS15L1, ERCC1, ESD, FAAP20, FGF18, FNIP2, FOXP2, FRMD4A,
GALNT7, GART, GNAO1, GOSR1, GPALPP1, GPATCH2L, GRIA3, HIF3A, IFT80, IKBIP, IKZF4, IPO9, IRAG1, ITPRIPL2, IVNS1ABP, JPH3, KDM5A, LAYN, LMF1, LUC7L3, MACF1, MIA2, MME, MOV10, MYCN,
N4BP2L2, NAV1, NDUFA11, NFATC2IP, NLGN2, PARVA, PATJ, PAX3, PDE9A, PHLDB2, PIEZO2, PLEKHG3, PML, POLR2D, POU3F2, PPM1A, PPP2R1B, PPP4R3B, PRDM11, PSMA3, PUS10, QDPR, QRSL1, RAB3GAP1, RABGAP1,
RBM33, RCC1L, RILPL1, RIN3, RNF141, RPRD1B, RPUSD3, RRAS, RUNX1T1, SART3, SCRN3, SEZ6L, SFRP2, SIGLEC6, SIRT5, SLAIN2, SLC6A6, SLC9A9, SLCO4C1, SMIM3, SPTBN1, STOML1, SVIP, SYN2, TAB3,
TBC1D2B, TBX3, TK2, TMEM229B, TOX4, TPH1, TRAPPC5, TRIM14, TRIM55, TTLL5, USP25, VPS33A, WDFY2, WIPF2, WNT2B, XPO5, ZEB2, ZNF124, ZNF136, ZNF182, ZNF266, ZNF287, ZNF397, ZNF451, ZNF561,
ZNF562, ZNF654, ZNF670, ZNF704, ZNF880, ZXDC
